Organism: Mus musculus
Source: Mouse Genome Informatics, Mammalian Phenotype annotations of single-gene genotypes

Genes whose perturbation gives this phenotype (1):
- Hmgn5 (high-mobility group nucleosome binding domain 5): Hmgn5<tm1.2Mbus>/Hmgn5<tm1.2Mbus> PMID:23620591; Hmgn5<tm1.2Mbus>/Y PMID:23620591

Further genes annotated to more specific terms (9):
- Pald1 (phosphatase domain containing, paladin 1)
- Ednra (endothelin receptor type A)
- Atp7a (ATPase, copper transporting, alpha polypeptide)
- Edn2 (endothelin 2)
- Sftpb (surfactant associated protein B)
- Adamts7 (ADAM metallopeptidase with thrombospondin type 1 motif 7)
- Mfap4 (microfibrillar-associated protein 4)
- Fbn1 (fibrillin 1)
- Fut8 (fucosyltransferase 8)

Phenotype: abnormal total lung capacity
anomaly in the volume of air contained in the lungs at the end of maximal inspiration
Identifier: MP:0002304
Parent terms: is a abnormal lung volume; is a abnormal respiratory mechanics
Child terms with annotated genes: increased total lung capacity (7); decreased total lung capacity (2)
